Organism: Caenorhabditis elegans
Source: WormBase anatomy annotations

Genes expressed here (5):
- elt-3 (Transcription factor elt-3): WBPaper00003515 | enriched, WBPaper00061340
- hcp-3 (Histone H3-like centromeric protein hcp-3): uncertain, WBPaper00005281
- lin-14 (Protein lin-14): WBPaper00001137; WBPaper00001468
- nhr-2 (Nuclear hormone receptor family member nhr-2): WBPaper00002779
- pal-1 (Homeobox protein pal-1): WBPaper00004499

Genes expressed here: WBPaper00040986 (9):
- cdc-5L (Cell division cycle 5-like protein)
- ceh-21 (Homeobox protein ceh-21)
- elt-6 (Transcription factor elt-6)
- mab-5 (Homeobox protein mab-5)
- myrf-2 (Myelin regulatory factor homolog 2, N-terminal)
- R144.3 (C2H2-type domain-containing protein)
- rad-54.L2 (Helicase ARIP4;Helicase ATP-binding domain-containing protein)
- rbm-26 (C3H1-type domain-containing protein;RRM domain-containing protein)
- swsn-7 (ARID domain-containing protein;SWI/SNF chromatin remodeling complex subunit swsn-7)

Genes expressed here: enriched, WBPaper00061340 (299):
aagr-4, aass-1, acbp-3, acn-1, aco-1, acox-1.1, acs-5, acsd-1, ahcy-1, aldo-2, alh-10, alh-9, amdh-1, argn-1, B0205.4, B0365.9, B0393.5, B0410.3, best-3, bus-18, C05C8.7, C06C3.4, C06E7.88, C15A11.7, C17C3.1,
C24B5.4, C26B9.3, C26F1.1, C27D8.2, C27D8.3, C29E4.15, C31C9.7, C31H2.4, C35E7.10, C39D10.8, C44C1.1, C44E12.1, C47E12.13, C48E7.1, C49F5.13, C51E3.6, cal-5, cat-4, cbl-1, ceeh-1, cest-24, chpf-2, cht-1, chw-1, cima-1,
cki-2, clec-1, clec-196, col-121, col-176, col-43, col-76, cpg-20, cpg-24, cpg-8, cpin-1, cutl-2, cyn-6, cyp-13A10, cyp-13B1, cyp-13B2, cyp-29A4, cyp-34A1, cysl-2, D1005.2, D1014.2, D2023.1, dbd-2, dcar-1, dct-6,
ddx-19, dhp-1, dhs-21, dhs-27, dhs-28, dhs-4, dhs-8, dmsr-13, dpy-10, dpy-11, dpy-14, dpy-17, dpy-2, dpy-3, dpy-7, dsl-3, dsl-6, E04F6.6, F11A5.9, F11E6.4, F11E6.9, F15B9.8, F16B4.4, F31C3.6, F32H2.6,
F32H5.3, F37A4.4, F37C4.4, F41C3.2, F41E6.5, F41E7.2, F45D3.3, F45D3.4, F45E1.4, F45E10.2, F46F11.7, F46G11.6, F48F7.3, F53B3.5, F55C9.3, F55C9.5, F57B9.1, F58H10.1, F59C6.16, F59D6.1, fah-1, far-3, far-5, fasn-1, fbn-1,
fbxa-42, fbxa-46, fkb-3, frpr-7, gly-6, gmap-1, gpdh-1, gpdh-2, grsp-3, gst-19, gst-20, gst-42, gtnt-2, gtnt-51, H40L08.2, H41C03.1, haao-1, hch-1, hecw-1, hgo-1, hpd-1, hxk-1, idh-1, ifa-3, igdb-3,
ins-34, K01A2.5, K02E10.4, K09G1.1, K10D3.6, kynu-1, lact-5, lam-3, let-4, let-653, lfe-2, lips-10, lrp-1, mab-21, maoc-1, mca-1, mfsc-1, mlt-11, mlt-2, mlt-3, mlt-8, mtre-1, nab-1, nac-1, nac-2,
nekl-2, nhr-14, nhr-147, nhr-178, nhr-208, nhr-43, nhr-57, nhr-62, nhr-97, nhx-1, nhx-3, nit-1, nlp-29, nlp-31, nlp-33, nnt-1, noah-1, noah-2, nsph-1.2, odc-1, pah-1, pcbd-1, pdi-2, pgph-2, pgph-3,
phdh-1, pmp-2, pmt-1, pmt-2, prx-5, ptr-1, ptr-23, ptr-25, pyk-2, qdpr-1, R01H10.4, R05D3.9, R08E5.1, R11F4.1, R148.5, ras-2, rhr-2, rhy-1, rips-1, rmd-2, rml-3, rml-4, rml-5, sams-1, slc-25A29,
sma-1, spe-27, sqrd-1, sqt-3, srb-19, sre-16, sri-40, srlf-1, srm-1, sru-20, swm-1, sym-1, T01D1.8, T04F3.1, T09A5.4, T14B4.5, T19B10.5, T19C4.1, T22B7.3, T24C12.3, T25B9.1, T27D12.6, T28C6.8, taap-1, tag-10,
tatn-1, tbx-8, tdo-2, ttc-36, ttr-18, ttr-2, ttr-20, ttr-3, txdc-12.1, txdc-12.2, txt-5, ugt-58, ugt-60, ugt-61, upp-1, vab-19, VC5.2, ven-1, W10C8.5, wrt-10, Y102A11A.5, Y105C5B.9, Y110A2AL.4, Y15E3A.4, Y22D7AL.9,
Y23H5B.8, Y37A1A.2, Y37E3.30, Y38H8A.1, Y41D4B.6, Y45F10B.59, Y47G6A.21, Y54E10A.17, Y54E5A.8, Y55B1BL.1, Y57G11C.31, Y58A7A.2, Y62E10A.19, Y71F9B.9, Y77E11A.23, Y9C9A.5, ZC449.2, ZK1307.1, ZK185.3, ZK380.5, ZK402.3, ZK550.6, ZK632.4, ZK669.2

Structure: Cpaapp
embryonic cell
Identifier: WBbt:0006399
Parent terms: is a embryonic cell
